Organism: Rattus norvegicus
Source: Gene Ontology annotations
Aspect: molecular function
Evidence codes: IEA electronic annotation; ISO sequence orthology; ISS sequence or structural similarity; TAS traceable author statement

Genes annotated directly (11):
- Acvr2a (activin A receptor type 2A): enables, TAS PMID:12770730; IEA; ISS; ISO
- Acvr2b (activin A receptor type 2B): enables, TAS PMID:12770730; IEA
- Ntrk3 (neurotrophic receptor tyrosine kinase 3): enables, TAS; IEA
- Tgfbr2 (transforming growth factor, beta receptor 2): enables, IEA; ISO
- Acvr1b (activin A receptor type 1B): enables, TAS PMID:12770730; IEA
- Acvrl1 (activin A receptor like type 1): enables, TAS PMID:12770730; IEA
- Ntrk2 (neurotrophic receptor tyrosine kinase 2): enables, TAS; IEA
- Tgfbr1 (transforming growth factor, beta receptor 1): enables, IEA; ISO
- Bmpr1b (bone morphogenetic protein receptor type 1B): enables, IEA; ISO
- Acvr1 (activin A receptor type 1): enables, TAS PMID:12770730; IEA; ISO
- Ntrk1 (neurotrophic receptor tyrosine kinase 1): enables, TAS; IEA

Genes annotated directly: enables, IEA (5):
Amhr2 Acvr1c Bmpr1a Ly6g6e Bmpr2

Further genes annotated to more specific terms (5):
- Eng (endoglin)
- Hjv (hemojuvelin BMP co-receptor)
- Sostdc1 (sclerostin domain containing 1)
- Tgfbr3 (transforming growth factor beta receptor 3)
- Tgfbr3l (transforming growth factor beta receptor 3 like)

GO term: transmembrane receptor protein serine/threonine kinase activity
Combining with a signal and transmitting the signal from one side of the membrane to the other to initiate a change in cell activity by catalysis of the reaction: ATP protein serine = ADP + protein serine phosphate, and ATP + protein threonine = ADP + protein threonine phosphate.
Identifier: GO:0004675
Parent terms: is a protein serine/threonine kinase activity; is a transmembrane receptor protein kinase activity
Child terms with annotated genes: transforming growth factor beta receptor activity (10); activin receptor activity (9); BMP receptor activity (8)
